Organism: Gallus gallus
Source: Gene Ontology annotations
Aspect: biological process
Evidence codes: IEA electronic annotation

Genes annotated directly: involved in, IEA (4):
- CDC42 (cell division cycle 42)
- ECE1 (endothelin converting enzyme 1)
- PLXNA4 (plexin A4)
- CHRD (chordin)

Further genes annotated to more specific terms (22):
- ALDH1A2 (aldehyde dehydrogenase 1 family member A2)
- ASB2 (ankyrin repeat and SOCS box containing 2)
- ATVR1 (serine/threonine-protein kinase receptor)
- CCDC103 (coiled-coil domain containing 103)
- CCDC39 (coiled-coil domain containing 39)
- CCDC40 (coiled-coil domain containing 40)
- CER1 (cerberus 1, DAN family BMP antagonist)
- DLL1 (delta like canonical Notch ligand 1)
- DNAAF1 (dynein axonemal assembly factor 1)
- DVL1 (dishevelled segment polarity protein 1)
- GATA4 (GATA binding protein 4)
- HES1 (hes family bHLH transcription factor 1)
- IHH (indian hedgehog)
- NOTCH1 (notch 1)
- NOTCH2 (notch 2)
- NPHP3 (nephrocystin 3)
- PITX2 (paired like homeodomain 2)
- RYR2 (ryanodine receptor 2)
- SMO (smoothened, frizzled class receptor)
- TBX20 (T-box 20)
- VANGL2 (VANGL planar cell polarity protein 2)
- ZIC3 (Zic family member 3)

GO term: embryonic heart tube development
The process whose specific outcome is the progression of the embryonic heart tube over time, from its formation to the mature structure. The heart tube forms as the heart rudiment from the heart field.
Identifier: GO:0035050
Parent terms: is a tube development; is a epithelium development; part of heart development; part of embryonic organ development
Child terms with annotated genes: embryonic heart tube morphogenesis (22); embryonic heart tube elongation (1)
